Gene group: Micos complex - mic10a testis-specific variant (MICOS-C10A)
Species: Drosophila melanogaster
Database: FlyBase gene groups
Identifier: FBgg0001945
Parent terms: subgroup of Mitochondrial contact site and cristae organizing system subunits (MICOS)

Members (5):
- CG12479 (uncharacterized protein)
- Chchd3 (Coiled-coil-helix-coiled-coil-helix domain containing 3)
- Mic26-27 (MICOS subunit 26/27)
- Mitofilin (mitofilin)
- QIL1 (QIL1)
